Transcription factor: CSRNP3 (cysteine and serine rich nuclear protein 3)
Species: Homo sapiens
Database: ChEA3 tissue library, all tissues
Content: genes co-expressed with the factor in samples of this tissue

Co-expressed genes (300):
MAP2, CLASP2, RAB3C, FAT3, GRIN2B, NRXN1, NCAM1, XPR1, PAK3, ADGRL3, ANK2, RUFY3, SCN3A, DCX, GRIA2, DPYSL2, KIDINS220, SCN2A, CHL1, DCLK1, STOX2, CRMP1, CEP170, FZD3, NSG2,
NREP, TRIM2, PGM2L1, STMN1, GRM5, RP3-403A15.5, KIF3A, TTC3, PPFIA2, ELAVL2, MYT1L, NEXMIF, PBX1, STMN2, RTN1, KALRN, TMOD2, DOK6, CTNNA2, XKR4, NTRK3, ELAVL4, MLLT11, RUNX1T1, CDK5R1,
RBFOX2, NOVA1, NBEA, TUBA1A, GAP43, GNG2, FNBP1L, PTPRD, TUBB2B, CELF4, PLXNA4, CADM2, DLG2, MAP1B, SYT16, ATP9A, MAPK10, SNAP91, KIF21A, DPYSL5, SCN3B, RP11-722G7.1, ZC2HC1A, MSANTD3-TMEFF1, REEP1,
SGIP1, SESTD1, CUX2, INA, GSTA4, PKIA, AKAP6, APC, ADGRB3, MTCL3, MAPT, PCLO, KIF1B, CNTN1, SLC4A8, TENM4, SLC44A5, FAXC, ATRNL1, ST8SIA2, NRXN3, PGAP1, FGF13, FUT9, CPEB3,
TMEM178B, WNK3, CCSER1, NMNAT2, JAKMIP2, SEPTIN3, ATCAY, PPP2R2B, ASXL3, ATL1, PNMA2, ANK3, CLVS2, WDR47, BEX1, TUB, CTNND2, AKT3, ANKRD36, CCDC184, SYT11, SRGAP3, MAGI2, FRMPD4, EPHA5,
AMER2, PTPRO, KIAA1549, ARPP21, CXADR, CCSAP, CADM1, ZNF91, KIAA0408, IQCJ, ZBTB18, ABI2, GUCY1A2, LSAMP, PAK5, RTN4, ATAT1, ZFHX4, MARK1, C14orf132, FRRS1L, MAPK8, SYT4, KIF5C, MAGED4B,
SERINC1, CADPS, HECW1, BEX2, RASAL2, SYT1, CAMTA1, ARX, TTLL7, AFF2, PPP1R9A, TMEM35A, SLC16A14, BASP1, CD200, CNR1, SCD5, HSDL1, FEZ1, CACNA1E, DPYSL3, ANKS1B, KIF3C, TRO, NSG1,
MEF2C, ANKRD46, PNMA8A, TUBB3, TAGLN3, C18orf32, MARCHF6, LMO3, DRAXIN, TOX3, DNM3, TSPAN7, DPP10, SYT13, TULP4, LONRF2, CCNI, CELF3, GABRB3, SLITRK5, RP11-87O11.1, KIFAP3, GRIA3, LRFN5, GDAP1L1,
PPM1L, SRRM4, GARNL3, ST8SIA3, ROBO1, VCAN, TERF2IP, DNER, MAP6, PLPPR4, SOX11, MPPED1, RUNDC3B, ADAM23, PREPL, GPM6A, RP11-382A20.3, KLC1, ATP8A2, NOL4, POU3F3, NAP1L3, TNKS, CNTNAP2, MORN4,
ACTL6B, FXYD6, SH3GL2, NRCAM, ANKRD12, SSBP2, GRIK2, RGS17, ERC2, BEX4, GDAP1, ADD2, DNAJC18, STMN4, RAB9B, FRMD4A, SPIN1, SUCO, NELL2, CNTNAP5, NKAIN1, SBK1, FSD1L, NUDT3, ADCY1,
CCDC88A, CBX5, TUBB2A, RALYL, SLITRK1, ARMH4, POU3F2, ZNF527, ZNF292, GRIP1, LRRTM2, SLITRK4, USP47, TCAF1, PSD3, ZYG11B, PCDH9, EPHA4, MTMR9, MAST1, TP53BP1, ZNF462, WDR17, PCDHB2, PFN2,
FBXL2, GNG3, DAAM1, RALGPS1, LRCH2, LRRC49, CACNB4, EPHA3, BLCAP, SOX4, MAGED1, GPRASP1, CAMK2N1, UNC79, ZDBF2, SEZ6L2, PTPN5, APBA1, MYEF2, PCDH17, MEIS2, ENO2, THSD7A, BMERB1, DISP2
